GO term: nucleosome disassembly
Species: Schizosaccharomyces pombe
Database: Gene Ontology annotations
Description: The controlled breakdown of nucleosomes, the beadlike structural units of eukaryotic chromatin composed of histones and DNA.
Identifier: GO:0006337
Parent terms: is a protein-DNA complex disassembly; is a nucleosome organization
Aspect: biological process
Evidence codes: IBA biological aspect of ancestor; IEA electronic annotation

Genes annotated directly (5):
- hrp3 (CHD family chromatin remodeller Hrp3): involved in, IEA
- abo2 (ATPase histone chaperone): involved in, IBA
- asf1 (histone H3-H4 chaperone Asf1): involved in, IEA
- abo1 (ATPase histone chaperone Abo1): involved in, IBA
- hrp1 (CENP-A chaperone, CHD family Hrp1): involved in, IEA
